microRNA set: BCL2A1
Species: Homo sapiens
Database: miEAA, miRTarBase mature

microRNAs (3):
hsa-miR-146a-5p hsa-miR-335-5p hsa-miR-34a-5p
